microRNA set: CTDNEP1
Species: Homo sapiens
Database: miEAA, NPInter precursor

microRNAs (1):
- hsa-mir-24-1
